Phenotype: trigeminal sensory neuron
Species: Danio rerio
Database: ZFIN single-gene phenotypes, by affected structure or process
Description: Sensory neuron that extends a single axon shaft along the lateral white matter of the hindbrain and spinal cord. Numerous medially projecting branches are later formed and innervate a series of target nuclei along the anteroposterior axis of the hindbrain and spinal cord.  The highly branched axons innervate the integument of the head.  There are several subtypes with different afferent branching morphologies.
Identifier: ZFA:0005768
Parent terms: is a sensory neuron
Aspect: zebrafish anatomy

Genes whose perturbation gives this phenotype (6):
- ackr3b (atypical chemokine receptor 3b): (mislocalised) ackr3b<sa16/+> ZDB-PUB-130221-5; (mislocalised) ackr3b<sa16/sa16> ZDB-PUB-130221-5; (cell migration process quality) ackr3b<sa16/sa16> ZDB-PUB-130221-5; 1 more
- cxcr4b (C-X-C motif chemokine receptor 4b): (mislocalised) cxcr4b<t26035/t26035> ZDB-PUB-130221-5; (cell migration process quality) cxcr4b<t26035/t26035> ZDB-PUB-130221-5
- dicer1 (dicer 1, ribonuclease III): (mislocalised) dicer1<hu715/hu715> ZDB-PUB-130221-5; (cell migration process quality) dicer1<hu715/hu715> ZDB-PUB-130221-5
- mmp25b (matrix metallopeptidase 25b): (sensory neuron axon guidance decreased process quality) rw0Tg + MO1-mmp25b ZDB-PUB-140731-4; (extracellular matrix disassembly decreased occurrence) AB + MO1-mmp25b ZDB-PUB-140731-4
- racgap1 (Rac GTPase activating protein 1): (spinal sensory neuron axon guidance disrupted) racgap1<ta52a/ta52a> ZDB-PUB-160625-7
- smad5 (SMAD family member 5): (decreased amount) smad5<dtc24/dtc24> ZDB-PUB-991102-17
